Dnm1l
Mus musculus, miEAA, miRTarBase mature

microRNAs (3):
- mmu-miR-15a-5p
- mmu-miR-26a-5p
- mmu-miR-17-5p
